Organism: Canis lupus familiaris
Source: Gene Ontology annotations
Aspect: biological process
Evidence codes: IBA biological aspect of ancestor; IEA electronic annotation

Genes annotated directly (3):
- FAH (fumarylacetoacetate hydrolase): involved in, IBA; IEA
- GSTZ1 (glutathione S-transferase zeta 1): involved in, IBA; IEA
- TAT (tyrosine aminotransferase): involved in, IBA; IEA

Genes annotated directly: involved in, IEA (4):
HGD, IL4I1, PAH, QDPR

GO term: L-phenylalanine catabolic process
The chemical reactions and pathways resulting in the breakdown of L-phenylalanine.
Identifier: GO:0006559
Synonyms: L-phenylalanine breakdown; L-phenylalanine catabolism; L-phenylalanine degradation
Parent terms: is a amino acid catabolic process; is a aromatic amino acid catabolic process; is a proteinogenic amino acid catabolic process
